KLHL7 (Homo sapiens): relations recorded in curated interaction databases

KLHL7 interacts with ACTB (BioGRID) [PMID 33961781]; ANAPC4 (BioGRID) [PMID 35271311]; ARIH1 (IntAct/BioGRID) [PMID 27565346, 28514442, 33961781]; BOD1L1 (IntAct/BioGRID) [PMID 26496610]; CAMKV (BioGRID) [PMID 33961781]; CARNMT1 (IntAct/BioGRID) [PMID 26186194, 28514442, 33961781]; CDC23 (BioGRID) [PMID 35271311]; CDC42 (IntAct) [PMID 26496610]; CEP44 (IntAct/BioGRID) [PMID 27173435]; CKAP5 (IntAct/BioGRID) [PMID 26496610]; CUL3 (IntAct/BioGRID) [PMID 21145461, 21828050, 28514442, 30190310, 33961781, 34591642 and 2 more]; CYP19A1 (BioGRID) [PMID 33961781]; DSCR9 (IntAct) [PMID 35914814]; DYNLT1 (BioGRID) [PMID 28718761]; FBXL17 (IntAct/BioGRID) [PMID 30190310, 31560077]; FERMT3 (IntAct/BioGRID) [PMID 26496610]; FGF1 (BioGRID) [PMID 33961781]; FGF4 (BioGRID) [PMID 33961781]; GLI3 (IntAct/BioGRID) [PMID 27173435]; H2BC21 (IntAct/BioGRID) [PMID 30021884]; KLHL6 (IntAct/BioGRID) [PMID 28514442, 33961781]; KPNA5 (IntAct/BioGRID) [PMID 22810585, 33961781]; KPNA6 (BioGRID) [PMID 35271311]; MICAL1 (IntAct/BioGRID) [PMID 30021884]; MOV10 (BioGRID) [PMID 22658674].
KLHL7 interacts with MSRB3 (IntAct/BioGRID) [PMID 28514442, 33961781]; NR2C2 (IntAct/BioGRID) [PMID 26496610, 30463901]; NRIP1 (IntAct) [PMID 35914814]; NUP153 (IntAct/BioGRID) [PMID 26496610]; NUP50 (IntAct/BioGRID) [PMID 26186194, 28514442, 33961781]; NXF1 (BioGRID) [PMID 22658674]; PNRC2 (BioGRID) [PMID 33961781]; PTMA (BioGRID) [PMID 35271311]; RABEP2 (BioGRID) [PMID 33961781]; RASA2 (BioGRID) [PMID 33961781]; RBX1 (IntAct/BioGRID) [PMID 21828050]; RPL23 (BioGRID) [PMID 33961781]; SDC2 (IntAct/BioGRID) [PMID 28514442, 33961781]; SKP1 (IntAct) [PMID 30190310]; STAT5A (IntAct/BioGRID) [PMID 28514442, 33961781]; STAU1 (BioGRID) [PMID 36232890]; UBC (BioGRID) [PMID 21828050, 28190767]; VHL (IntAct) [PMID 32814053]; YWHAZ (IntAct/BioGRID) [PMID 26496610].
KLHL7 is in a complex with CUL3 (IntAct/CORUM) [PMID 14681455, 21828050, 24959344, 29249570, 35580799, 37378318]; RBX1 (IntAct/CORUM) [PMID 14681455, 21828050, 24959344, 29249570, 35580799, 37378318].